Gene set: MOG-G-UVW
Species: Homo sapiens
Database: Harmonizome dataset COSMIC Cell Line Gene CNV Profiles
Description: disease: astrocytoma, anaplastic (Cell Line Ontology, CLO_0007818)
Set type: cell line
Association: gene-cell line associations by copy number variation of gene across cell lines
Measurement: copy number variation by microarray

High copy number (11):
LOC729970, CNN3, ALG14, SLC44A3, MIR3150A, CCNE2, TP53INP1, NDUFAF6, MIR3150B, PLEKHF2, CFAP418
